Organism: Candidozyma auris
Source: Gene Ontology annotations
Aspect: cellular component
Evidence codes: IEA electronic annotation

Genes annotated directly (1):
- B9J08_005249: part of, IEA

GO term: Cdr2 medial cortical node complex
A megadalton-sized complex at the medial cortex organized as an oligomeric core of SAD family protein kinases involved in cell size-dependent localization and phosphorylation of Wee1 during interphase.
Identifier: GO:0110115
Synonyms: interphase cortical node; interphase node
Parent terms: is a protein kinase complex; part of medial cortical node
